PMC5877599 F5
Homo sapiens, Enrichr library PFOCR Pathways 2023

Study: PMC5877599
Set type: genes read from a pathway figure of a published paper
Resource: https://pfocr.wikipathways.org/

Genes (16):
- AFP (alpha fetoprotein)
- AMOT (angiomotin)
- AREG (amphiregulin)
- AXIN2 (axin 2)
- CCN2 (cellular communication network factor 2)
- FGF1 (fibroblast growth factor 1)
- ID2 (inhibitor of DNA binding 2)
- ITGB2 (integrin subunit beta 2)
- PATJ (PATJ crumbs cell polarity complex component)
- RASSF6 (Ras association domain family member 6)
- SCRIB (scribble planar cell polarity protein)
- SMAD2 (SMAD family member 2)
- SMAD3 (SMAD family member 3)
- SMAD4 (SMAD family member 4)
- SMAD7 (SMAD family member 7)
- TAFAZZIN (tafazzin, phospholipid-lysophospholipid transacylase)
